# resistance to chemicals: decreased (glucose))

Organism: Saccharomyces cerevisiae S288C
Source: Saccharomyces Genome Database phenotype annotations

Genes whose perturbation gives this phenotype (42):
- AIM4 (Aim4p): null, systematic mutation set, mutant attains a lower final biomass than wild type PMID:20210661
- ANP1 (Anp1p): null, systematic mutation set, mutant attains a lower final biomass than wild type PMID:20210661
- ATP15 (F1F0 ATP synthase subunit epsilon): null, systematic mutation set, mutant attains a lower final biomass than wild type PMID:20210661
- BRO1 (Bro1p): null, systematic mutation set, mutant attains a lower final biomass than wild type PMID:20210661
- BUD31 (U2 snRNP complex subunit BUD31): null, systematic mutation set, mutant attains a lower final biomass than wild type PMID:20210661
- BUD32 (serine/threonine protein kinase BUD32): null, systematic mutation set, mutant attains a lower final biomass than wild type PMID:20210661
- CPR7 (peptidylprolyl isomerase CPR7): null, systematic mutation set, mutant attains a lower final biomass than wild type PMID:20210661
- CTR9 (Ctr9p): null, systematic mutation set, mutant attains a lower final biomass than wild type PMID:20210661
- CYK3 (Cyk3p): null, systematic mutation set, mutant attains a lower final biomass than wild type PMID:20210661
- GCN4 (amino acid starvation-responsive transcription factor GCN4): null, systematic mutation set, mutant attains a lower final biomass than wild type PMID:20210661
- GCN5 (histone acetyltransferase GCN5): null, systematic mutation set, mutant attains a lower final biomass than wild type PMID:20210661
- GCR1 (transcription regulator GCR1): null, systematic mutation set, mutant attains a lower final biomass than wild type PMID:20210661
- GON7 (chromatin DNA-binding EKC/KEOPS complex subunit GON7): null, systematic mutation set, mutant attains a lower final biomass than wild type PMID:20210661
- GPD1 (glycerol-3-phosphate dehydrogenase (NAD(+)) GPD1): null, systematic mutation set, mutant attains a lower final biomass than wild type PMID:20210661
- HPR1 (Hpr1p): null, systematic mutation set, mutant attains a lower final biomass than wild type PMID:20210661
- NGG1 (histone acetyltransferase NGG1): null, systematic mutation set, mutant attains a lower final biomass than wild type PMID:20210661
- OPI9 (Dubious open reading frame; unlikely to encode a functional protein, based on available experimental and comparative sequence data; partially overlaps the verified ORF VRP1/YLR337C): null, systematic mutation set, mutant attains a lower final biomass than wild type PMID:20210661
- PAT1 (deadenylation-dependent mRNA-decapping factor PAT1): null, systematic mutation set, mutant attains a lower final biomass than wild type PMID:20210661
- PBS2 (mitogen-activated protein kinase kinase PBS2): null, systematic mutation set, mutant attains a lower final biomass than wild type PMID:20210661
- PEP12 (SNAP receptor PEP12): null, systematic mutation set, mutant attains a lower final biomass than wild type PMID:20210661
- PEP5 (tethering complex subunit PEP5): null, systematic mutation set, mutant attains a lower final biomass than wild type PMID:20210661
- PFK1 (6-phosphofructokinase subunit alpha): null, systematic mutation set, mutant attains a lower final biomass than wild type PMID:20210661
- PHO85 (cyclin-dependent serine/threonine-protein kinase PHO85): null, systematic mutation set, mutant attains a lower final biomass than wild type PMID:20210661
- RPL1B (60S ribosomal protein uL1 RPL1B): null, systematic mutation set, mutant attains a lower final biomass than wild type PMID:20210661
- RPS16A (40S ribosomal protein uS9 RPS16A): null, systematic mutation set, mutant attains a lower final biomass than wild type PMID:20210661
- SRC1 (Src1p): null, systematic mutation set, mutant attains a lower final biomass than wild type PMID:20210661
- TRK1 (Trk1p): null, systematic mutation set, mutant attains a lower final biomass than wild type PMID:20210661
- TSC3 (Tsc3p): null, systematic mutation set, mutant attains a lower final biomass than wild type PMID:20210661
- VMA16 (H(+)-transporting V0 sector ATPase subunit c''): null, systematic mutation set, mutant attains a lower final biomass than wild type PMID:20210661
- VMA4 (H(+)-transporting V1 sector ATPase subunit E): null, systematic mutation set, mutant attains a lower final biomass than wild type PMID:20210661
- VPS15 (ubiquitin-binding serine/threonine protein kinase VPS15): null, systematic mutation set, mutant attains a lower final biomass than wild type PMID:20210661
- VPS16 (tethering complex subunit VPS16): null, systematic mutation set, mutant attains a lower final biomass than wild type PMID:20210661
- VRP1 (Vrp1p): null, systematic mutation set, mutant attains a lower final biomass than wild type PMID:20210661
- YDJ1 (type I HSP40 co-chaperone YDJ1): null, systematic mutation set, mutant attains a lower final biomass than wild type PMID:20210661
- YDL023C: null, systematic mutation set, mutant attains a lower final biomass than wild type PMID:20210661
- YGL024W: null, systematic mutation set, mutant attains a lower final biomass than wild type PMID:20210661
- YKL096C-B (uncharacterized protein): null, systematic mutation set, mutant attains a lower final biomass than wild type PMID:20210661
- YLR125W (uncharacterized protein): null, systematic mutation set, mutant attains a lower final biomass than wild type PMID:20210661
- YML009W-B: null, systematic mutation set, mutant attains a lower final biomass than wild type PMID:20210661
- YOR331C: null, systematic mutation set, mutant attains a lower final biomass than wild type PMID:20210661
- YPL077C (uncharacterized protein): null, systematic mutation set, mutant attains a lower final biomass than wild type PMID:20210661
- YPR099C (uncharacterized protein): null, systematic mutation set, mutant attains a lower final biomass than wild type PMID:20210661

Parent terms: is a resistance to chemicals: decreased
